Gene set: origin recognition complex
Organism: Homo sapiens
Source: Harmonizome dataset GO Cellular Component Annotations
Set type: cellular component
Association: gene-cellular component associations from curated gene annotations
Measurement: association by literature curation
A multisubunit complex that is located at the replication origins of a chromosome. (Gene Ontology, GO_0000808)
Link: http://amigo.geneontology.org/amigo/term/GO:0000808

Genes (9):
- ORC4 (origin recognition complex subunit 4)
- MCM2 (minichromosome maintenance complex component 2)
- ORC1 (origin recognition complex subunit 1)
- ORC6 (origin recognition complex subunit 6)
- REPIN1 (replication initiator 1)
- ORC3 (origin recognition complex subunit 3)
- LRWD1 (leucine rich repeats and WD repeat domain containing 1)
- ORC2 (origin recognition complex subunit 2)
- ORC5 (origin recognition complex subunit 5)
